# Reperfusion Injury

Organism: Rattus norvegicus
Source: Rat Genome Database disease ontology annotations
Further genes annotated only to more specific terms: 511
Evidence codes: EXP inferred from experiment; IDA direct assay; IEP expression pattern; IMP mutant phenotype; ISO sequence orthology

Adverse functional, metabolic, or structural changes in ischemic tissues resulting from the restoration of blood flow to the tissue (REPERFUSION), including swelling; HEMORRHAGE; NECROSIS; and damage from FREE RADICALS. The most common instance is MYOCARDIAL REPERFUSION INJURY.

Genes annotated directly (319):
- Cspg4: IEP PMID:17565360
- Wnt3a: ISO from CTD PMID:23875703
- Efnb2: ISO from CTD PMID:16526316
- Itga5: ISO from CTD PMID:16526316
- Casp1: IMP PMID:17845807
- Ccne1 (cyclin E1): IEP PMID:17584601
- Pld2: IEP PMID:17024567; IEP PMID:17393174
- Hmgb1: treatment, IMP PMID:22392147
- Pparg: ISO from CTD PMID:12468449
- Mdk: ISO PMID:15780085
- Cd36: ISO from CTD PMID:16526316
- Tlr2 (toll-like receptor 2): IEP PMID:15912106; ISO from CTD PMID:25780291
- Cysltr1: IEP PMID:18790177
- Prss1: IEP PMID:11062314
- Cxcl12: IEP PMID:18709383
- Si: IEP PMID:9724271
- Ednrb: IEP PMID:18722366
- Gsr (glutathione-disulfide reductase): treatment, IEP PMID:24904723
- Sell: IEP PMID:19489247
- Casp8: ISO from CTD PMID:23875703
- Pde5a: IMP PMID:19474186
- Apex1: IEP PMID:18373555
- Adcyap1: IEP PMID:19647005
- Slc9a1: IMP PMID:20337040; ISO from CTD PMID:19027022
- Casp12: IEP PMID:18273070
- S1pr1: ISO PMID:16403835
- Tmbim6: IEP PMID:18005084
- Alox5: IEP PMID:14769366; IMP PMID:19816089; ISO from CTD PMID:15266012
- Dcc: IEP PMID:17574219
- Ccng1: IEP PMID:9698156
- Sod3: ISO PMID:15778274
- Sod2: IEP PMID:15612529; ISO PMID:15087276; ISO from CTD PMID:16682413
- Gast (gastrin): ISO from CTD PMID:10594344
- Hspb1: ISO from CTD PMID:19193722
- Ccr1: ISO PMID:20410256
- Cyp19a1: IEP PMID:21114983
- Cyp3a62 (cytochrome P450, family 3, subfamily a, polypeptide 62): EXP from CTD PMID:22749977
- Sigmar1: ameliorates, IDA PMID:16580663
- Ldlr (low density lipoprotein receptor): IEP PMID:17288738
- Ccl5: IEP PMID:15542513; ISO PMID:19558673
- Ptafr (platelet-activating factor receptor): ISO PMID:12812996 | treatment, IMP PMID:11139461
- Cast: IEP PMID:11035539
- Ifng: IEP PMID:19514843
- Pten: IMP PMID:17239858; ISO from CTD PMID:19038262
- Icam1: ISO from CTD PMID:11557319
- Abcg2: IEP PMID:18451542
- Serping1: treatment, ISO PMID:23991040
- Kcnj8: IDA PMID:10708603
- Vegfd: ISO from CTD PMID:16526316
- Cxcl10: IEP PMID:18589091; ISO PMID:16709871; ISO PMID:19433855
- Cxcr3: IEP PMID:18589091
- Arg1: IEP PMID:17023552
- Gnai2: IEP PMID:11367746
- Bag3: IEP PMID:12061864
- Timp3: IEP PMID:17551674
- Mapk8: IDA PMID:16699462; ISO from CTD PMID:20302854
- Il1b: ISO from CTD PMID:10594344
- Tbxas1: IDA PMID:15000260; IDA PMID:8680115
- Ptgs2: IDA PMID:16247333; IEP PMID:21394482; IMP PMID:21944479; 1 more
- Stc2: IEP PMID:15485913
- Apaf1: IEP PMID:18205898
- Sele (selectin E): IEP PMID:19489247; ISO from CTD PMID:17112405
- Txnrd1: IEP PMID:19128823; IEP PMID:19409971
- C5 (complement C5): IDA PMID:15158333
- P2ry2: ISO from CTD PMID:26070527
- Stat3: ISO from CTD PMID:21940958
- Fos: IEP PMID:15121240; ISO from CTD PMID:7922267
- Thbs1: ISO from CTD PMID:16526316
- Bad: IEP PMID:18347331
- Fosl2: IEP PMID:15121240
- Th: ISO PMID:21061149
- C3: IEP PMID:17981193
- Cldn4 (claudin 4): IEP PMID:17375208
- Stat5a: IEP PMID:17880360
- mt-Atp8: IEP PMID:20450733
- Ppp3ca: IDA PMID:14762344
- Angpt1: ISO PMID:19885826
- Slc8a1: IEP PMID:18037393
- Ctsb: IEP PMID:18938146
- Adora2a: IDA PMID:17937935; ISO from CTD PMID:27757725
- Alox12: IEP PMID:15518705
- Bag1 (BAG cochaperone 1): IMP PMID:12215270
- Mir148b: ISO from CTD PMID:30308185
- Mt2: ISO PMID:12122050
- Pecam1: IEP PMID:21872880; IMP PMID:12121711; ISO PMID:22382321
- Selp: IEP PMID:18521901; ISO PMID:21701413
- Igf1: ISO PMID:16306169
- Ccl11: IEP PMID:9665468
- Alb: IEP PMID:20193666
- F2: IMP PMID:20705928
- Slk: IEP PMID:12965890
- Pik3r1: IEP PMID:19100383
- Mmp3 (matrix metallopeptidase 3): IEP PMID:15099024
- Sod1: ISO from CTD PMID:15364863; ISO PMID:15364863
- Vip: ISO PMID:21693218
- Slc2a1: IEP PMID:19781384
- Src: IEP PMID:20197063
- Il6r: ISO from CTD PMID:21940958
- Slc8a2: IEP PMID:18037393
- Aqp4 (aquaporin 4): IEP PMID:20979759; IEP PMID:21718723; ISO PMID:19806476; 1 more
- Ppara: ISO from CTD PMID:19151258
- Tjp1: IEP PMID:19374856; IEP PMID:19929946
- Hspa5: IMP PMID:22075494
- Bmp6: IEP PMID:11245809
- Gpx1: ISO from CTD PMID:23743330
- Stat2: IEP PMID:17880360
- Itga2b: IMP PMID:11705748
- Cav1: IEP PMID:17293479
- Serpine2: IEP PMID:8261109
- Efna5 (ephrin A5): ISO from CTD PMID:16526316
- Hspa1a: ISO PMID:10965299
- Map2 (microtubule-associated protein 2): IEP PMID:21948028
- Mif: disease progression, ISO PMID:18055556
- Cyp2e1: IEP PMID:21094789
- Slc6a11: IEP PMID:13678673
- Fgf2: ISO from CTD PMID:16526316
- Klk1 (kallikrein 1): IEP PMID:12746231
- Pla2g4a: IDA PMID:1642455
- Cyba: IEP PMID:15148062
- Cxcl9: ISO PMID:19433855
- Stc1: IEP PMID:15485913
- Zfp354a: IEP PMID:8382778
- Gh1 (growth hormone 1): treatment, ISO PMID:21439711
- Cxcl6: IEP PMID:10655268; IEP PMID:11580116
- Socs4: IEP PMID:17880360
- Myd88: ISO from CTD PMID:25780291
- Otc: IEP PMID:1499453
- Met: IEP PMID:17113948
- Ets1: ISO from CTD PMID:16526316
- Oga (O-GlcNAcase): IMP PMID:16899550
- Nes: IEP PMID:17569338
- Slc30a4: IEP PMID:18289514
- Jak2: ISO PMID:20440769
- Ptgs1: ISO from CTD PMID:10594344; ISO PMID:16385084
- Mapk9: ISO from CTD PMID:19667931
- Ptges: IEP PMID:12431630; ISO PMID:16864802
- Dsg1: IEP PMID:19500802
- Pnmt: ISO PMID:21061149
- Prkca: IMP PMID:17905752
- Cd59b: IDA PMID:10530491
- Slpi: ISO from CTD PMID:8215636
- Bcl2: ISO from CTD PMID:15449323
- Aldoa: IEP PMID:10395295
- Socs3: IDA PMID:12437578
- Tlr3 (toll-like receptor 3): IEP PMID:21355876
- Grin2a: IEP PMID:20350575
- Adm: IEP PMID:17263982
- C5ar1: IMP PMID:15158333; IMP PMID:15159277
- Cdkn1b: IEP PMID:15799773
- Gstp1: ISO PMID:17142801
- Adrb2: IDA PMID:14630341; IDA PMID:18336819
- Plat: IDA PMID:15223382; ISO from CTD PMID:9472885
- Gria1: IEP PMID:20408958
- Stat5b: IEP PMID:17880360
- mt-Atp6: IEP PMID:20450733
- Cxcl1: IEP PMID:10655268; ISO from CTD PMID:16526316; ISO PMID:20160675
- Grik5: IMP PMID:17639597
- Cybb: IEP PMID:16766636; ISO from CTD PMID:19193722
- Thbd (thrombomodulin): ISO PMID:19342415
- Nox4: IEP PMID:18438942
- Fgf7: ISO from CTD PMID:16526316
- Irf1 (interferon regulatory factor 1): IEP PMID:12437578
- Ep300: IEP PMID:22143029 | treatment, IDA PMID:22143029
- Bid: IDA PMID:19888517
- mt-Cytb: IEP PMID:7692737
- Cfh: IEP PMID:17263982
- Akt1: ISO PMID:21351045
- Socs1: ISO from CTD PMID:25780291
- Eif2ak3: IDA PMID:15936177
- Cat: IDA PMID:19196076; IEP PMID:20888583; ISO from CTD PMID:16682413
- Tnfrsf1a: IEP PMID:17109621
- Inpp5d: ISO from CTD PMID:25780291
- Abcb1a (ATP binding cassette subfamily B member 1A): ISO from CTD PMID:22749977
- Glud1: IEP PMID:7808037
- Txnrd2: IEP PMID:19128823
- Bsg: IEP PMID:16029217
- Il13: IEP PMID:18354382; ISO PMID:18354382
- Ticam1: ISO from CTD PMID:25780291
- Slc34a1: IEP PMID:15775707
- Thy1: ISO from CTD PMID:23075401
- Gnai3: IEP PMID:11367746
- Birc5: IEP PMID:18159002; IMP PMID:18053646
- Tlr4: IEP PMID:19473433; ISO PMID:17126102; ISO from CTD PMID:25780291
- Fgf1: IDA PMID:19497570; ISO PMID:16635575
- Eif2s1: IDA PMID:15936177
- Ace: IMP PMID:20436217
- Nod2: IEP PMID:20107953
- Hspa8: ISO from CTD PMID:10216529
- Hgf: ISO from CTD PMID:16526316
- Tnf: ISO from CTD PMID:10706834
- Sult1e1: IEP PMID:16908442; ISO from CTD PMID:25922074
- Adipoq: IMP PMID:18098300
- Hrh3: IDA PMID:17169356
- Mb: ISO PMID:12788661
- Ghrl: ISO from CTD PMID:16581065
- Vim: ISO from CTD PMID:23075401
- Mapk8ip3: IDA PMID:16805806
- Mt3: ISO PMID:19635467
- Tfam: IDA PMID:22266265
- Nos3: ISO from CTD PMID:21968084
- Adora2b: ISO from CTD PMID:27757725
- Adgrl1: IEP PMID:12225880
- Jun: ISO from CTD PMID:7922267
- Mbl2: ISO PMID:15509537; ISO PMID:15882434
- Akt1s1: ISO from CTD PMID:16397181
- Chat: ISO from CTD PMID:23075401
- Cyp3a9: EXP from CTD PMID:22749977
- Mpo: IEP PMID:21470877; ISO from CTD PMID:10706834
- Ccnd1: IEP PMID:16718823
- Rela: IEP PMID:18621400; ISO from CTD PMID:20302854
- Lep: IDA PMID:21086559
- Bmpr2: IEP PMID:10996456
- Cxcl2: IEP PMID:10655268; IEP PMID:11580116; IEP PMID:19691980; 2 more
- Hbegf: ISO from CTD PMID:7635938
- Asl (argininosuccinate lyase): resistance, IEP PMID:17198704
- Eef2: IEP PMID:15211596
- Ang: IEP PMID:19666176
- Keap1: IEP PMID:18078953; ISO PMID:21075092
- Fosl1 (FOS like 1, AP-1 transcription factor subunit): IEP PMID:15306117
- Adcyap1r1: IEP PMID:19647005
- Aif1 (allograft inflammatory factor 1): IEP PMID:16500929
- Txn1: IEP PMID:19128823
- Id3: ISO from CTD PMID:16526316
- Agtr2: IDA PMID:22920387
- Mbl1: ISO PMID:15509537; ISO PMID:16982912
- Hmgcr: IMP PMID:18398369; IMP PMID:21724106; ISO PMID:16009498
- Cdkn1a: IEP PMID:10451498; ISO from CTD PMID:16968891
- Edn2: IEP PMID:1479622
- Nos2: IEP PMID:11592783; IEP PMID:14599979; ISO from CTD PMID:10383581; 1 more
- Casp6: IEP PMID:15010362
- Tgfbr2: IEP PMID:15613744
- Slc2a3: IEP PMID:19781384
- Grik2 (glutamate ionotropic receptor kainate type subunit 2): IMP PMID:17639597
- Cd2ap: IEP PMID:16088078
- Casp9: treatment, IDA PMID:29568770
- Stat1: IDA PMID:15262323; IEP PMID:17670769
- Ppp3cb: ISO PMID:14615291
- C3ar1: IMP PMID:15159277
- Scfd1 (sec1 family domain containing 1): IEP PMID:9195952
- S100b: IEP PMID:18840784
- Hmox1: IDA PMID:16699460; IEP PMID:19885035; IMP PMID:12919086; 1 more
- Il6st: ISO from CTD PMID:21940958
- Muc1: IEP PMID:23977093
- Kdr: IEP PMID:17402857; ISO from CTD PMID:16526316
- Cxcl3: ISO from CTD PMID:16526316
- Il18: ISO PMID:16052682; ISO PMID:19394645
- Pink1: ISO from CTD PMID:35312153
- Gjb1: ISO from CTD PMID:25530438
- Itgb3: IMP PMID:11705748
- Egr1: IEP PMID:16488723; ISO from CTD PMID:12468449; ISO PMID:16551742; 1 more
- P2rx7: ISO from CTD PMID:26070527
- Pla2g2a: ISO from CTD PMID:12967936
- Aoc3: IMP PMID:16339390
- Ccl2: ISO from CTD PMID:12468449 | treatment, IDA PMID:22611311
- Stat6: IEP PMID:17880360
- Bdnf (brain-derived neurotrophic factor): IEP PMID:20554625
- Pcsk2: IEP PMID:19142196; ISO PMID:19142196
- Cd55: IEP PMID:20403613
- Spp1: ISO PMID:20548025
- Becn1: IEP PMID:22306244
- Sftpc: IDA PMID:20560845
- Gpt: ISO from CTD PMID:8215636
- Grin2b: IEP PMID:20350575
- Slc8a3: IEP PMID:18037393
- Casp3 (caspase 3): IMP PMID:18490106; ISO from CTD PMID:23875703 | treatment, IDA PMID:29568770
- Vcam1: IEP PMID:18813897
- Pklr: IEP PMID:17013507
- Ptk2b (protein tyrosine kinase 2 beta): IDA PMID:15970382
- Plaur: ISO PMID:18606671
- Ptk2: IEP PMID:17620366
- Sirt7: ISO from CTD PMID:28675767
- Il12a: ISO from CTD PMID:16526316
- Slco1b2: IEP PMID:16858290
- Il10: IDA PMID:12388354; IEP PMID:19514843; ISO PMID:16141682; 1 more
- Txn2: IEP PMID:19128823
- Hspa1b: IEP PMID:10550516; ISO PMID:10965299; ISO from CTD PMID:7922267
- Il6: IEP PMID:20680426; ISO from CTD PMID:15829914; ISO PMID:20659747
- Irak3: ISO from CTD PMID:25780291
- Btg2: IEP PMID:9712737
- Ctsg: ISO PMID:17322378
- Nos1: IMP PMID:17451676
- Tert: ISO from CTD PMID:16968891
- Mmp9: IMP PMID:19545667; ISO PMID:16251419; ISO PMID:16551680; 1 more
- Ass1: resistance, IEP PMID:17198704
- Cysltr2: IEP PMID:21664436
- Tp53: IEP PMID:17661174
- Agt: ISO from CTD PMID:23875703
- Xdh: ISO from CTD PMID:12910483 | treatment, IDA PMID:23403765
- Il1a: ISO from CTD PMID:23875703
- Ccl3: ISO from CTD PMID:15829914
- Eif2a: ISO from CTD PMID:19041636
- Abcc5: IEP PMID:16997484
- Bax: IEP PMID:18083315; IEP PMID:18221257
- Ephx2 (epoxide hydrolase 2): ISO PMID:19471280
- Plau: IEP PMID:19663807; ISO from CTD PMID:15181847; ISO PMID:18586014
- Trpm7: IEP PMID:18395621
- Edn1 (endothelin 1): IEP PMID:18722366; ISO from CTD PMID:17470888
- Cdc42 (cell division cycle 42): IDA PMID:17161586
- Egf: ISO from CTD PMID:16526316 | resistance, ISO PMID:16417467
- Trpc6: treatment, IDA PMID:20554625
- Epha2: IDA PMID:16735461
- Adgrl3: IEP PMID:12225880
- Cx3cl1: IEP PMID:19563789
- Vegfc: IEP PMID:18704465
- Cnr1: IMP PMID:19372445
- Cd40lg (CD40 ligand): IMP PMID:12388354; ISO PMID:20659085
- Cd40: IMP PMID:12388354
- Oxt: IMP PMID:18403049
- Eno2: IDA PMID:17683050
- Cd44: IEP PMID:16786159; IEP PMID:16891795
- Alox15 (arachidonate 15-lipoxygenase): ISO PMID:18635843
- Hif1a: treatment, IDA PMID:16465055; IDA PMID:23816242
- Manf: IEP PMID:19773801
- Oprm1: IEP PMID:17360495
- Adrb1: IMP PMID:20451506
- Ercc1: IMP PMID:19440222
- Parp1: IEP PMID:21850691; ISO from CTD PMID:15696051; ISO PMID:9390645
- Ccnb1: IEP PMID:18278459
- Fas: treatment, IDA PMID:29568770

Shown not to apply (1):
- Mc1r (melanocortin 1 receptor)

Identifier: DOID:9004009
Synonyms: Ischemia-Reperfusion Injuries; Ischemia Reperfusion Injury; Reperfusion Damage; Reperfusion Damages; Reperfusion Injuries
Parent terms: is a acquired metabolic disease; is a vascular disease; is a ischemia; is a Postoperative Complications
Child terms with annotated genes: transient cerebral ischemia (253); Testis Reperfusion Injury (12); limb reperfusion injury (1); Retina Reperfusion Injury (42); Spinal Cord Reperfusion Injury (13); Chronic Allograft Dysfunction (29); Liver Reperfusion Injury (119); Gastric Reperfusion Injury (2); Skeletal Muscle Reperfusion Injury (3); Ovary Reperfusion Injury (6); Urinary Bladder Reperfusion Injury (1); Kidney Reperfusion Injury (169); Primary Graft Dysfunction (12); Lung Reperfusion Injury (29); Intestinal Reperfusion Injury (43); Myocardial Reperfusion Injury (283)
